# TG(18:3(9Z,12Z,15Z)/20:3n6/20:4(8Z,11Z,14Z,17Z))

Organism: Homo sapiens
Source: Harmonizome dataset HMDB Metabolites of Enzymes
Set type: metabolite
Association: protein-metabolite associations by manual literature curation
Measurement: association by literature curation

Genes (34):
APOA1 APOA4 APOA5 APOB APOC3 APOE CD36 CEL CES1 CETP CPT1A CPT1B CPT2 DGAT1 DGAT2 LIPA LIPC LIPE LIPF LIPG LPL MGLL MOGAT1 MOGAT2 MOGAT3
MTTP P4HB PLB1 PNLIP PNLIPRP1 PNLIPRP2 PNPLA3 PNPLA4 SLC27A1

Link: http://www.hmdb.ca/metabolites/HMDB55276
